Organism: Schizosaccharomyces pombe
Source: Gene Ontology annotations
Aspect: molecular function
Evidence codes: IBA biological aspect of ancestor; IEA electronic annotation; ISS sequence or structural similarity

Genes annotated directly (1):
- nad1 (FAD synthetase Nad1): enables, IEA; ISS; IBA

GO term: FMN adenylyltransferase activity
Catalysis of the reaction: ATP + FMN = diphosphate + FAD.
Identifier: GO:0003919
Synonyms: ATP:FMN adenylyltransferase activity
Parent terms: is a adenylyltransferase activity
